UST (Homo sapiens): relations recorded in curated interaction databases

UST interacts with ADRB2 (IntAct/BioGRID) [PMID 28298427]; BAGE2 (BioGRID) [PMID 33961781]; BPNT2 (IntAct/BioGRID) [PMID 28514442]; CANX (IntAct/BioGRID) [PMID 28514442, 33961781]; CLGN (BioGRID) [PMID 33961781]; CUL3 (IntAct/BioGRID) [PMID 21145461]; DCAKD (IntAct/BioGRID) [PMID 28514442, 33961781]; EFNA4 (BioGRID) [PMID 33961781]; ELAVL1 (BioGRID) [PMID 19322201]; ERO1B (IntAct/BioGRID) [PMID 28514442]; GLG1 (IntAct/BioGRID) [PMID 28514442, 33961781]; GLT8D1 (BioGRID) [PMID 33961781]; GOLIM4 (IntAct/BioGRID) [PMID 28514442, 33961781]; GOLM1 (BioGRID) [PMID 33961781]; INHBE (IntAct/BioGRID) [PMID 28514442, 33961781]; JAG2 (IntAct/BioGRID) [PMID 28514442]; LDLR (IntAct/BioGRID) [PMID 28514442, 33961781]; MAN1A1 (IntAct/BioGRID) [PMID 28514442, 33961781]; MRAP2 (IntAct/BioGRID) [PMID 28514442, 33961781]; MYC (IntAct) [PMID 20195357]; NDUFA4 (BioGRID) [PMID 33961781]; NMU (BioGRID) [PMID 33961781]; OCIAD1 (IntAct/BioGRID) [PMID 28514442, 33961781]; OMA1 (IntAct/BioGRID) [PMID 28514442]; PCYOX1 (IntAct/BioGRID) [PMID 30021884].
UST interacts with PIGN (BioGRID) [PMID 33961781]; PON2 (IntAct/BioGRID) [PMID 28514442, 33961781]; PPT2 (IntAct/BioGRID) [PMID 28514442, 33961781]; SCARA5 (BioGRID) [PMID 33961781]; SDCBP2 (HPRD) [PMID 16189514]; SLC27A6 (IntAct/BioGRID) [PMID 28514442, 33961781]; SLC30A7 (BioGRID) [PMID 33961781]; ST14 (BioGRID) [PMID 33961781]; TGOLN2 (BioGRID) [PMID 35696571]; THAP1 (HPRD) [PMID 16189514]; TMEM59 (BioGRID) [PMID 33961781]; XYLT2 (IntAct/BioGRID) [PMID 28514442, 33961781].